# PMC3913210 F2

Organism: Homo sapiens
Source: Enrichr library PFOCR Pathways 2023
Set type: genes read from a pathway figure of a published paper
Resource: https://pfocr.wikipathways.org/

Genes (16):
- EVC (EvC ciliary complex subunit 1)
- EVC2 (EvC ciliary complex subunit 2)
- GLI3 (GLI family zinc finger 3)
- GPR161 (G protein-coupled receptor 161)
- GLI2 (GLI family zinc finger 2)
- SUFU (SUFU negative regulator of hedgehog signaling)
- DYNC2H1 (dynein cytoplasmic 2 heavy chain 1)
- BBS7 (Bardet-Biedl syndrome 7)
- SEPTIN2 (septin 2)
- SMO (smoothened, frizzled class receptor)
- PTCH1 (patched 1)
- TCTN2 (tectonic family member 2)
- TCTN1 (tectonic family member 1)
- RAN (RAN, member RAS oncogene family)
- ARL13B (ARF like GTPase 13B)
- IFT122 (intraflagellar transport 122)

Study: PMC3913210
